microRNA set: positive regulation of granulocyte chemotaxis
Species: Homo sapiens
Database: miEAA, miRPathDB GO Biological process mature

microRNAs (2):
hsa-miR-22-3p, hsa-miR-199a-5p
